GO term: negative regulation of retrograde transport, endosome to Golgi
Species: Rattus norvegicus
Database: Gene Ontology annotations
Description: Any process that stops, prevents or reduces the frequency, rate or extent of retrograde transport, endosome to Golgi.
Identifier: GO:1905280
Synonyms: down regulation of retrograde (endosome to Golgi) transport; down regulation of retrograde transport, endosome to Golgi; down-regulation of retrograde (endosome to Golgi) transport; down-regulation of retrograde transport, endosome to Golgi; downregulation of retrograde (endosome to Golgi) transport; downregulation of retrograde transport, endosome to Golgi
Parent terms: is a negative regulation of intracellular transport; is a regulation of retrograde transport, endosome to Golgi
Regulates: negatively regulates retrograde transport, endosome to Golgi
Aspect: biological process
Evidence codes: ISO sequence orthology

Genes annotated directly (1):
- Arfip1 (ARF interacting protein 1): involved in, ISO
